PDX1 (pancreatic and duodenal homeobox 1)
Homo sapiens, ChEA3 tissue library, other lower GI

Content: genes co-expressed with the factor in samples of this tissue

Co-expressed genes (300):
GATA4 SFRP5 CEACAM18 SLC46A1 TM4SF4 CAPN13 FAM3B SLC13A2 IGSF23 SMIM24 KRT2 AKR7L SIGLEC12 TMEM253 AKR1B10 TM4SF5 HEBP1 HACL1 FBP1 CPNE6 KRT72 DQX1 ABCG5 ACY3 SCAMP5
SLC51B CTSE TMEM132E CIMAP2 ABCG8 TMEM150B HAPLN4 OTOP3 SLC2A5 RAPGEFL1 ZNF488 TIGD3 ERICH4 TMEM82 IL17RE TKFC MAB21L4 CASP16P LTK APOBEC1 AKR7A3 TRIM10 CDC42BPG NHERF4 TRIM15
CYP4F12 FABP1 NAT2 ADI1 GDPD2 CMBL CREB3L3 DHRS11 PEPD NPC1L1 PCK2 SHMT1 NAGS ASPDH NAT8B AKR1C3 NR1I2 AL135787.1 DHDH ZBTB7B CKMT1B SLC25A20 NGEF TMEM25 ELL3
GLTPD2 SLC39A4 GPRIN2 CCDC63 CRYBG2 KRT74 PTK6 RAB17 CCL15 GNG13 SLC5A9 SPACA4 CKMT1A PRKCD EPS8L3 LMTK1 DGAT2L7P CBR1 CIDEB CLDN15 KCNK10 EVPLL ADA SLC2A7 SLC28A1
PPP1R14D KCNK5 CHP2 SERPINA12 PNLIPRP2 RBP3 ALS2CL VILL CES2 CRYL1 EXOC3L4 CYP2C9 TRAF4 GPT OSBPL7 OIT3 EPB41L4B GGN REEP6 SLC16A5 CES3 TM6SF2 ARHGEF16 NR0B2 SCARB1
CDHR2 CDKN2B GBA3 TBX10 MYO1A HTATIP2 PRDM16 ESRRA PRKCZ ACADS RETSAT AC098828.3 CHST5 PRR15L PTGR1 OSGIN1 CYP2D6 SGK2 OTC PRAP1 B3GNT8 KHK CYP2C18 HECTD3 SDHB
GATA5 SULT4A1 SLC5A1 ADH6 GUCA2B MTARC2 BEGAIN ACY1 AKAIN1 S100A14 ACAA2 CARD10 MLXIPL C1orf115 RP11-757F18.3 AC098614.1 MIGA2 TRIM3 PCK1 ACSS2 SLC25A5 SACK1E FMO5 DEPDC7 RPS6KA1
MGAT4B GSDMB DENND1C AC004754.3 Z69890.1 CDK18 ITPKA LPIN2 HAPLN2 NHERF1 DOK4 GUCD1 CHN2 SUCLG1 DGAT1 C1QTNF12 KIFC3 C11orf86 CLDN23 BAIAP2L2 ZIC3 GALNT6 RGS2 ARL14 RASL11A
MLN SSUH2 MISP PTPRH CENPVL3 CARMIL3 REG1CP TMEM171 TMEM54 AC009014.3 OMP ATP5MC3 KLKB1 PLCB3 AKR1B10P1 CBLC MARK2P13 SLC25A4 ELMO3 DDC ACO2 GPR35 SLC35G1 SEPHS2 SLC6A13
RP11-927P21.4 TRIM36 BAK1 PDSS1 BRME1 SMPD3 MYO5B CASP7 PBLD DGKQ ABTB2 TMEM86B KRT8P38 MMP28 SLC6A19 TSPO2 ZMYND15 GMDS ANXA13 ATG4D SLC35D2 KLC4 TLDC2 ACOX2 ANO9
HCN4 AQP10 CC2D1A GRAMD4 TTC7A ACTG1P22 TMPRSS15 FA2H CDHR5 CRAT IYD MOGAT2 HIP1R SLAMF6P1 INPP5J SLC5A4 PLA2G12B DGKA RBP2 GATM RP11-644F5.15 AC027612.4 ANKRD9 RP3-399J4.1 C1orf226
CGN SLC26A3 CIDEC PGM1 IDH3A TPRN SDHA ZFYVE28 TREHP1 EFNA2 PARP12 SLC6A20 TSPAN8 SLC5A11 KRT20 P2RY2 PLEKHS1 FKBP1B GPRIN1 PEBP1 GPAT3 TMT1B PCYT1A UNC93B7 GRAMD1B
